Organism: Homo sapiens
Source: Enrichr library GWAS Catalog 2025
Set type: genes mapped to variants associated with a trait
Resource: https://www.ebi.ac.uk/gwas

Genes (9):
BARD1, CPZ, HACE1, HSD17B12, LIN28B, LMO1, MLF1, RSRC1, TP53

Gene set: SPORADIC NEUROBLASTOMA
